Organism: Mus musculus
Source: Mouse Genome Informatics, Mammalian Phenotype annotations of single-gene genotypes

Genes whose perturbation gives this phenotype (10):
- Adipoq (adiponectin, C1Q and collagen domain containing): Adipoq<tm1Chan>/Adipoq<tm1Chan> PMID:18431508
- Fat1 (FAT atypical cadherin 1): Fat1<tm1Cfc>/Fat1<tm1Cfc> PMID:12724416
- Gdnf (glial cell line derived neurotrophic factor): Gdnf<tm1Lmgd>/Gdnf<+> PMID:20943767
- Gne (glucosamine (UDP-N-acetyl)-2-epimerase/N-acetylmannosamine kinase): Gne<tm1Dar>/Gne<tm1Dar> PMID:17549255
- Lamb2 (laminin, beta 2): Lamb2<tm1Jrs>/Lamb2<tm1Jrs> PMID:7885444
- Mafb (MAF bZIP transcription factor B): Mafb<tm1Jeng>/Mafb<tm1Jeng> PMID:16847325
- Magi2 (membrane associated guanylate kinase, WW and PDZ domain containing 2): Magi2<tm1.1Knis>/Magi2<tm1.1Knis> PMID:25108225
- Mpv17 (MpV17 mitochondrial inner membrane protein): Mpv17/Mpv17 PMID:1696177
- Nphs1 (nephrosis 1, nephrin): Nphs1<Gt(pT1Betageo)1Ruiz>/Nphs1<Gt(pT1Betageo)1Ruiz> PMID:12039988; Nphs1<Gt(pT1Betageo)1Ruiz>/Nphs1<+> PMID:12039988
- Tal1 (T cell acute lymphocytic leukemia 1): Tal1<Hpt>/Tal1<+> PMID:1836514

Phenotype: fused podocyte foot processes
coalescence of the footlike extension of podocytes that interdigitate with one another to form the walls of the glomerular capillaries
Identifier: MP:0008139
Synonyms: fusion of podocyte foot processes; podocyte foot processes fusion
Parent terms: is a abnormal podocyte foot process morphology
